ACTG2 (Homo sapiens): relations recorded in MSigDB transcription factor motif sets

ACTG2 has its expression controlled by GTF2A1; GTF2A2; HAND1; NF1; POU2F1; POU3F2; REPIN1; RFX1; SREBF1; SRF; TCF12; YY1.